Organism: Rattus norvegicus
Source: Gene Ontology annotations
Aspect: biological process
Evidence codes: ISO sequence orthology

Genes annotated directly (1):
- Zdhhc21 (zDHHC palmitoyltransferase 21): involved in, ISO

Further genes annotated to more specific terms (8):
- Alox5 (arachidonate 5-lipoxygenase)
- Efnb2 (ephrin B2)
- Epha4 (Eph receptor A4)
- Klf4 (KLF transcription factor 4)
- Mir92a1 (microRNA 92a-1)
- Mir92a2 (microRNA 92a-2)
- Sell (selectin L)
- Tnf (tumor necrosis factor)

GO term: regulation of leukocyte adhesion to arterial endothelial cell
Any process that modulates the frequency, rate or extent of leukocyte adhesion to arterial endothelial cell.
Identifier: GO:1904997
Parent terms: is a regulation of leukocyte adhesion to vascular endothelial cell
Regulates: regulates leukocyte adhesion to arterial endothelial cell
Child terms with annotated genes: negative regulation of leukocyte adhesion to arterial endothelial cell (1); positive regulation of leukocyte adhesion to arterial endothelial cell (7)
